Organism: Dictyostelium discoideum
Source: Gene Ontology annotations
Aspect: biological process
Evidence codes: IDA direct assay; IMP mutant phenotype

Genes annotated directly (3):
- pdsA (cAMP phosphodiesterase): acts upstream of or within, IMP PMID:17040207
- gpaI (G-protein subunit alpha 9): involved in, IDA PMID:15059962
- DDB_G0281891 (RabGAP/TBC domain-containing protein): acts upstream of or within, IMP PMID:24349132

GO term: adenylate cyclase-inhibiting G protein-coupled receptor signaling pathway
A G protein-coupled receptor signaling pathway in which the signal is transmitted via the inhibition of adenylyl cyclase activity and a subsequent decrease in the intracellular concentration of cyclic AMP (cAMP).
Identifier: GO:0007193
Synonyms: adenylate cyclase-inhibiting GPCR signaling pathway; G protein signaling, adenylate cyclase inhibiting pathway; G protein signaling, adenylyl cyclase inhibiting pathway; G protein signalling, adenylate cyclase inhibiting pathway; G protein signalling, adenylyl cyclase inhibiting pathway; G-protein signaling, adenylate cyclase inhibiting pathway
Parent terms: is a adenylate cyclase-modulating G protein-coupled receptor signaling pathway
